# acyl-[acyl-carrier-protein]-UDP-N-acetylglucosamine O-acyltransferase activity

Organism: Pseudomonas aeruginosa PAO1
Source: Gene Ontology annotations
Aspect: molecular function
Evidence codes: IBA biological aspect of ancestor; IEA electronic annotation

Catalysis of the reaction: a (3R)-hydroxyacyl-[ACP] + UDP-N-acetyl-alpha-D-glucosamine = a UDP-3-O-[(3R)-3-hydroxyacyl]-N-acetyl-alpha-D-glucosamine + holo-[ACP].

Genes annotated directly (1):
- lpxA (acyl-[acyl-carrier-protein]--UDP-N-acetylglucosamine O-acyltransferase): enables, IEA; IBA

Identifier: GO:0008780
Synonyms: acyl-[acyl-carrier protein]-UDP-N-acetylglucosamine O-acyltransferase activity; acyl-ACP-UDP-N-acetylglucosamine O-acyltransferase activity
Parent terms: is a acyltransferase activity, transferring groups other than amino-acyl groups
